L-serine biosynthetic process
Candidozyma auris, Gene Ontology annotations

The chemical reactions and pathways resulting in the formation of L-serine.

Identifier: GO:0006564
Synonyms: L-serine anabolism; L-serine biosynthesis; L-serine formation; L-serine synthesis
Parent terms: is a L-serine metabolic process; is a serine family amino acid biosynthetic process; is a proteinogenic amino acid biosynthetic process
Aspect: biological process
Evidence codes: IEA electronic annotation

Genes annotated directly (1):
- CJI97_003156: acts upstream of or within, IEA
